Organism: Mus musculus
Source: Rat Genome Database disease ontology annotations
Evidence codes: IAGP association of genotype and phenotype; IDA direct assay; IEP expression pattern; IGI genetic interaction; IMP mutant phenotype; ISO sequence orthology

Genes annotated directly (27):
- Tgfb1 (transforming growth factor, beta 1): ISO from CTD PMID:22194977
- Il10 (interleukin 10): ISO PMID:23752063
- Il1b (interleukin 1 beta): ISO PMID:22128229
- Muc1 (mucin 1, transmembrane): ISO PMID:18619437; ISO PMID:22089171
- Tlr2 (toll-like receptor 2): IEP PMID:23372055; ISO PMID:22025895
- Muc5ac (mucin 5, subtypes A and C, tracheobronchial/gastric): IAGP from MouseDO; IEP PMID:21283525; IMP PMID:23272068; 1 more | treatment, ISO PMID:17982500; ISO PMID:19415319
- Sod1 (superoxide dismutase 1, soluble): IAGP from MouseDO; IMP PMID:24168989
- Tlr3 (toll-like receptor 3): IEP PMID:23372055
- Ccr5 (C-C motif chemokine receptor 5): ISO PMID:16682594
- Ifng (interferon gamma): IDA PMID:17525184; IEP PMID:17525184; IMP PMID:17525184
- Tnf (tumor necrosis factor): treatment, IEP PMID:23211823
- C3 (complement component 3): severity, ISO PMID:28918083
- Ccl4 (C-C motif chemokine ligand 4): ISO PMID:20575639
- Ccl20 (C-C motif chemokine ligand 20): treatment, IMP PMID:23702781
- Hspa4 (heat shock protein family A (Hsp70) member 4): IEP PMID:22355243
- Tgm1 (transglutaminase 1, K polypeptide): ISO from CTD PMID:16146918
- Muc16 (mucin 16): ISO PMID:22089171
- Adipoq (adiponectin, C1Q and collagen domain containing): treatment, IDA PMID:23211823
- Mmp3 (matrix metallopeptidase 3): IEP PMID:22590618
- Tlr4 (toll-like receptor 4): IEP PMID:23372055; ISO PMID:23372055
- Anxa1 (annexin A1): ISO PMID:23201116
- Il1rn (interleukin 1 receptor antagonist): ISO PMID:20508732
- Il6 (interleukin 6): susceptibility, ISO PMID:18419107
- Col5a1 (collagen, type V, alpha 1): ISO from ClinVar PMID:25741868
- Ccr2 (C-C motif chemokine receptor 2): IMP PMID:19597109
- Calm4 (calmodulin 4): severity, ISO PMID:28918083
- Muc5b (mucin 5, subtype B, tracheobronchial): IGI PMID:23272068

Genes annotated directly: IAGP from MouseDO (4):
- Aqp5 (aquaporin 5)
- Awat2 (acyl-CoA wax alcohol acyltransferase 2)
- Far2 (fatty acyl CoA reductase 2)
- Pltp (phospholipid transfer protein)

Shown not to apply (1):
- Il1b : no association, ISO PMID:22128229

Further genes annotated to more specific terms (66):
Il23r, Il13, Thbs1, Vim, Stat4, Nefl, H2-Aa, Afg3l2, H2-Ab1, Prdm1, E2f1, Scn8a, Muc4, Reg1, Gdnf, Il2ra, Cast, Tnfsf13b, Hnrnph1, Vip, Pon1, Nrtn, Cyp19a1, Cyp1a1, Il2,
Muc19, Phip, Pttg1, Il4, H2-Eb1, Mmp9, Sack1h, Icam1, Tnfaip3, Selp, Apoe, Map3k14, Ptpn22, Irak1bp1, Ccr7, Il17a, Fas, Crp, Hmox1, Ca1, Dgkq, Itsn2, Ctla4, Nfkbia, St14,
Il18, Aire, Cd40lg, Lta, Il12a, Bst2, Ca2, Id3, Rorc, Tnip1, Ncf1, Bdnf, Satb1, Adss1, Gtf2i, Traf3ip2

Disease: dry eye syndrome
A lacrimal apparatus disease that is characterized by persistent irritation or burning of the coreneal surface.
Identifier: DOID:10140
Synonyms: dry eye disease; dry eye syndromes; tear film insufficiency
Parent terms: is a lacrimal apparatus disease
Child terms with annotated genes: Sjogren's syndrome (71); keratoconjunctivitis sicca (11)
